autosomal recessive congenital bilateral absence of vas deferens
Homo sapiens, Alliance of Genome Resources disease annotations

A congenital bilateral absence of vas deferens that has material basis in homozygous or compound heterozygous mutation in the CFTR gene on chromosome 7q31.2.

Identifier: DOID:0111864
Synonyms: congenital bilateral aplasia of vas deferens from CFTR mutation
Parent terms: is a autosomal recessive disease; is a congenital bilateral absence of vas deferens
Evidence codes: IAGP association of genotype and phenotype

Associated genes (1):
- CFTR (CF transmembrane conductance regulator): implicated, IAGP
